Gene-disease associations from all sources, text mining included, DisGeNET
Organism: Homo sapiens

Central nervous system candidiasis: CARD9
Central nervous system degeneration: PRNP, TPI1, TREX1, ABHD5
Central nervous system melanoma: NRAS, MAP2K7
Central odontogenic fibroma: AKT1, MTOR
Central opacification of the cornea: CYP1B1, FOXC1, FOXE3, PAX6, PITX2
Central pain: TRPV1, EYS, MIR219A1
Central pain syndrome: FMR1
Central retinal vein occlusion - juvenile: F5, PROC
Central topographic island: TULP1
Central vertebral hypoplasia: DDRGK1
Centripetalis recessive dystrophic epidermolysis bullosa: COL7A1
Centrocytic (mantle cell) lymphoma (Kiel classification): CCND1
Centrocytic lymphoma: CCND1, BCL2, IL6, IL6R, MME
Cerebellar Ataxia, Deafness, and Narcolepsy: DNMT1
Cerebellar Ataxia, Mental Retardation, And Dysequilibrium Syndrome 2: WDR81, CA8, ATP8A2, MAP1LC3C
Cerebellar Ataxia, Mental Retardation, And Dysequilibrium Syndrome 3: CA8, ATP8A2
Cerebellar Degenerations, Primary: SIL1
Cerebellar Gait Ataxia: ATXN7
Cerebellar Granule Cell Hypertrophy and Megalencephaly: EGFR, PIK3CA, PTEN
Cerebellar Hemiataxia: RFC1, RPL27A, SCN8A, SNX14
Cerebellar Liponeurocytoma: ATOH1, FABP4, NEUROG1
Cerebellar Purkinje layer atrophy: ATXN2, TBP
Cerebellar agenesis: PTF1A, TUBA1A
Cerebellar ataxia associated with quadrupedal gait: SPG7
Cerebellar ataxia with neuropathy and bilateral vestibular areflexia syndrome: RFC1
Cerebellar ataxia, intellectual disability, oculomotor apraxia, cerebellar cysts syndrome: LAMA1
Cerebellar ataxic gait: L1CAM, SOD1, MSL3, TTC19
Cerebellar atrophy, progressive: KIF1A
Cerebellar calcifications: ERCC6
Cerebellar cognitive affective syndrome: STUB1, ERBB2
Cerebellar cortical dysplasia: CBLN1, ZNF423
Cerebellar degeneration, subacute: ERBB2
Cerebellar gliosis: PLA2G6
Cerebellar hemisphere hypoplasia: SON, TSEN34
Cerebellar hemorrhage: APP, ACAD9
Cerebellar hypoplasia with endosteal sclerosis: POLR3B
Cerebellar infarction: FSCN1
Cerebellar ischaemia: CST3, EDN1, F2, ATXN3
Cerebellar malformation: AAR2, TMEM67
Cerebellar stroke: DNER
